Organism: Homo sapiens
Source: Alliance of Genome Resources disease annotations
Evidence codes: IAGP association of genotype and phenotype

Associated genes (1):
- SYCP3 (synaptonemal complex protein 3): implicated, IAGP

Disease: spermatogenic failure 4
A spermatogenic failure that is characterized by autosomal dominant inheritance of nonobstructive azoospermia caused by meiotic abnormalities that has material basis in mutation in the SYCP3 gene on chromosome 12q23.
Identifier: DOID:0070176
Synonyms: Arrest of Spermatogenesis; Azoospermia Due To Perturbations Of Meiosis; Azoospermia With Maturation Arrest; Spermatogenesis arrest; SPERMATOGENESIS MATURATION ARREST; SPGF4
Parent terms: is a autosomal dominant disease; is a spermatogenic failure; is a azoospermia
